Organism: Drosophila melanogaster
Source: TFLink, small- and large-scale evidence

Targets (2):
128up Gtp-bp

Transcription factor: CrebA (Cyclic-AMP response element binding protein A)
